# Parkinson's disease 25

Organism: Caenorhabditis elegans
Source: Alliance of Genome Resources disease annotations
Evidence codes: IEA electronic annotation

An early-onset Parkinson's disease characterized by mild to moderately impaired intellectual development that has material basis in homozygous or compound heterozygous mutation in the PTPA gene on chromosome 9q34.11.

Associated genes (1):
- Y71H2AM.20 (Serine/threonine-protein phosphatase 2A activator): implicated via orthology, IEA based on PTPA (Hsa), Ptpa (Dme)

Identifier: DOID:0070486
Synonyms: autosomal recessive early-onset Parkinson disease 25 with impaired intellectual development; PARK25
Parent terms: is a autosomal recessive disease; is a early-onset Parkinson's disease; is a intellectual disability
